# ammonium transmembrane transport

Organism: Macaca mulatta
Source: Gene Ontology annotations
Aspect: biological process
Evidence codes: IBA biological aspect of ancestor; IEA electronic annotation; ISS sequence or structural similarity

The process in which ammonium is transported across a membrane. Ammonium is the cation NH4+.

Genes annotated directly (7):
- AQP8 (aquaporin 8): involved in, IEA
- O77608: involved in, IEA; ISS
- RHAG (Rh associated glycoprotein): involved in, IBA; IEA; ISS
- RHBG (Rh family B glycoprotein): involved in, IBA; IEA; ISS
- RHCE (Rh blood group, CcEe antigens): involved in, IBA; IEA
- RHCG (Rh family C glycoprotein): involved in, IEA; IBA; ISS
- SLC12A2 (solute carrier family 12 member 2): involved in, IEA

Identifier: GO:0072488
Synonyms: ammonium membrane transport
Parent terms: is a transmembrane transport; is a nitrogen compound transport
